protein localization to microtubule
Danio rerio, Gene Ontology annotations

A process in which a protein is transported to, or maintained at, a microtubule.

Identifier: GO:0035372
Synonyms: protein localisation to microtubule
Parent terms: is a protein localization to microtubule cytoskeleton
Child terms with annotated genes: protein localization to microtubule end (2)
Aspect: biological process
Evidence codes: IBA biological aspect of ancestor

Genes annotated directly: involved in, IBA (5):
mapre1a mapre1b mapre3a mapre3b mid2

Further genes annotated to more specific terms (2):
- gas2l1 (growth arrest specific 2 like 1)
- gas2l2 (growth arrest specific 2 like 2)
